Organism: Saccharomyces cerevisiae S288C
Source: Saccharomyces Genome Database phenotype annotations

Genes whose perturbation gives this phenotype (4):
- CTR1 (high-affinity Cu transporter CTR1): null, heterozygous diploid, systematic mutation set PMID:24360837
- SEC31 (Sec31p): null, heterozygous diploid, systematic mutation set PMID:24360837
- YPR123C: null, heterozygous diploid, systematic mutation set PMID:24360837
- AFT1 (DNA-binding transcription factor AFT1): null, heterozygous diploid, systematic mutation set PMID:24360837

Phenotype: resistance to chemicals: decreased (deferiprone)
Parent terms: is a resistance to chemicals: decreased
